# Sparse pubic hair

Organism: Homo sapiens
Source: DisGeNET, all sources
Class: Finding

Score 0.1 to 0.3 (42):
- NR0B1 (nuclear receptor subfamily 0 group B member 1)
- AR (androgen receptor)
- AXL (AXL receptor tyrosine kinase)
- CYB5A (cytochrome b5 type A)
- CYP17A1 (cytochrome P450 family 17 subfamily A member 1)
- DUSP6 (dual specificity phosphatase 6)
- FSHB (follicle stimulating hormone subunit beta)
- FSHR (follicle stimulating hormone receptor)
- NR5A1 (nuclear receptor subfamily 5 group A member 1)
- GATA4 (GATA binding protein 4)
- GNRH1 (gonadotropin releasing hormone 1)
- GNRHR (gonadotropin releasing hormone receptor)
- HLA-DRA (major histocompatibility complex, class II, DR alpha)
- ANOS1 (anosmin 1)
- LHB (luteinizing hormone subunit beta)
- MAP3K1 (mitogen-activated protein kinase kinase kinase 1)
- SOX9 (SRY-box transcription factor 9)
- SRY (sex determining region Y)
- VAMP7 (vesicle associated membrane protein 7)
- WT1 (WT1 transcription factor)
- TP63 (tumor protein p63)
- FGF17 (fibroblast growth factor 17)
- BMP15 (bone morphogenetic protein 15)
- SEMA3E (semaphorin 3E)
- SRA1 (steroid receptor RNA activator 1)
- GJB6 (gap junction protein beta 6)
- ZFPM2 (zinc finger protein, FOG family member 2)
- SPIDR (scaffold protein involved in DNA repair)
- ORC6 (origin recognition complex subunit 6)
- FLRT3 (fibronectin leucine rich transmembrane protein 3)
- PSMC3IP (PSMC3 interacting protein)
- WWOX (WW domain containing oxidoreductase)
- IL17RD (interleukin 17 receptor D)
- PPP2R3C (protein phosphatase 2 regulatory subunit B''gamma)
- POLR3B (RNA polymerase III subunit B)
- WDR11 (WD repeat domain 11)
- MRPS22 (mitochondrial ribosomal protein S22)
- NUP107 (nucleoporin 107)
- DMRT3 (doublesex and mab-3 related transcription factor 3)
- SPRY4 (sprouty RTK signaling antagonist 4)
- CCDC141 (coiled-coil domain containing 141)
- FEZF1 (FEZ family zinc finger 1)

UMLS: C1858573
